Organism: Homo sapiens
Source: Harmonizome dataset DisGeNET Gene-Disease Associations
Set type: disease
Association: gene-disease associations curated from genetic association studies
Measurement: genetic association by data aggregation from genome-wide association and other genetic association studies

Genes (40):
TLR9 HMGB1 TNF MSH5 IFNK S100A7 MMP9 ELN TRIM21 IL17A TNFRSF12A CHST11 SOCS1 DNASE1 RPP21 WWTR1 APRT IL6 TIMP1 IFNG HAS2 TRIM39-RPP21 TREX1 HSPA4 MICA
MMP2 IFNA13 CXCL10 SOAT1 TNFRSF8 MICB RTRAF IFNA1 MFAP1 PITX1 EIF2B5 DEFB1 TRIM39 HLA-DQA1 TLR4

Gene set: Congenital Emphysema
Link: https://www.disgenet.org/browser/0/1/0/C0265797
